Organism: Homo sapiens
Source: Harmonizome dataset CCLE Cell Line Gene Expression Profiles
Set type: cell line
Association: gene-cell line associations by differential expression of gene across cell lines
Measurement: gene expression by microarray

High expression (236):
KIF5B, FOXL2, PHLPP2, HSPA12A, HSD17B2, DENND6A, PTGES3, R3HDML, ADH1C, HOXA13, LMO4, SLC15A1, LCLAT1, KIF20B, HS3ST1, SNORA74A, MTAP, SPATA17, NPNT, CYLC1, BRD7P3, NHS, PDHA2, BANF2, CTTNBP2,
KCNC3, LILRP2, TM4SF20, NDUFAF7, ITPRID2, CDC42BPA, BIRC6, PLA2R1, GPR37L1, MMP7, FUNDC1, BCL10, ACBD5, CCL27, ANKAR, TEX13A, NOXRED1, CMA1, GLP1R, ENPP7, LBR, TNFSF15, IL20RA, DIO3, SCT,
GNE, MBD6, IGSF11-AS1, R3HDM2, PRDX3, NACA, VNN1, HMGCS2, MAGI1-IT1, EIF4E, CYB5B, HLA-DMB, RS1, TCF7L2, CEP55, IGHV2-5, NR5A2, LGALS2, COQ2, ONECUT3, LCOR, SP3, PATE1, DPY19L1, IL3,
GDA, FRMD8, FOXK1, TSFM, ARHGAP42, IGFBP1, ZPBP, MAK16, LOC100130502, PLEKHA1, MKRN7P, TRAV8-1, ADH1A, WWTR1-AS1, TRAV23DV6, PRKAA2, HSPB9, PMCH, FNDC7, TAAR3P, LOC100505978, LALBA, DIO3OS, LOC401324, GCOM1,
ARHGAP12, EPB41L1, NOP14-AS1, SLK, SMR3A, CCDC185, LOC100507419, CD5L, KCNA10, SLC25A24, OTUD6B, GARIN6, HSDL2, TSPEAR-AS2, LYVE1, TM4SF18, LILRB3, C1QC, ARRB1, LOC100506790, APRG1, DEFB119, FGL1, LOC339685, CFTR,
IGLON5, NR1I3, RPL5, LOC145783, NUP62CL, SNORC, MAP3K5, OR4N4, GARIN4, TEX47, KCNJ13, SEMG2, IL2, CDH20, LOC100133461, LPGAT1, ZBTB20-AS1, OR2B2, STK39, HNF4A, KLF17, MYH8, PCDHA2, B3GALT5-AS1, TAC4,
UGDH, METTL1, CAPS2, YWHAB, SLMAP, GNAI1, TMEM126B, SPAG8, H1-5, POU3F4, PECR, RASAL2, POFUT3, ENTPD5, PCDHGB6, LOC730102, C1orf174, PLG, RERE, BLOC1S1, CREBZF, MATN1, LOC100507506, AKAP4, LOC100128176,
ATP9A, IGLV3-1, SRCIN1, EDAR, EML4, NAB1, FCGBP, OR2F1, MYO15A, LINC02716, PZP, TOR4A, LINC00290, PAPOLB, ROBO2, CASS4, TBC1D21, HPR, TTF2, TNXB, ATF1, PCDH11X, PKDCC, ADH6, CAPZA2,
TEX35, LIN9, PA2G4, CACNA1S, GOT1L1, RBM12, MC5R, LINC02905, FUBP3, RGS2, B2M, TMEM126A, B4GALT5, CMPK1, GSKIP, ABCG5, DSPP, FBXO39, FAM117B, C14orf180, PLEKHA3, RALB, C4BPA, LHX4, PTP4A2,
NACA2, LINC00299, EPHX4, PTGDR2, ZACN, ZIC5, GCC2, TMC1, SERPINA6, AEBP2, FAT1

Low expression (312):
GNAT1, GGA3, CDKN2D, APLN, MAN2B1, TBC1D17, KCNIP3, FAS-AS1, SSC4D, VPS16, POLR2J4, PPP5C, POLR3C, PPP1R8, MGAT5B, LGI2, NPFFR1, IGFALS, SNX29, SIN3B, AKAP8L, INTS9, BABAM1, C2, LDB1,
MYLK-AS1, YTHDF2, PLD3, APBB3, ZCCHC3, CYTH2, TSC22D4, HMX1, OSBP, CUL7, XKR4, RBM46, IPO13, CXXC1, DDOST, FBXW9, GPI, NFKB2, UMOD, BGN, DBP, ERG28, MTMR14, FKBP8, FXR2,
RFPL1S, SLC1A6, SRSF4, THAP8, ZNF862, RAPGEF4, ANKRD30BL, WBP2, ADNP2, PRSS53, GANAB, BRSK1, UNC45A, SLC22A31, PIK3R2, RPUSD3, SETD5, ARFRP1, PPP1R21, ADAMTS10, SEC13, TAS2R1, HGS, WDR74, BRPF1,
MTNAP1, SPO11, PIP4P1, CTF1, RNF24, ARFGAP2, ZNHIT2, PRKG1, FAM81B, PI16, EMC1, SPTBN5, GSX2, ZBTB17, SNAPC2, TTC29, TSSC4, ZNF787, BIN3, ALKBH4, TMEM222, MAMDC4, CYP21A2, B9D2, PIAS4,
ZNF428, TFIP11, ARHGEF1, FHIT, ATP6V1F, HDAC6, FBXL6, NDUFB7, CADPS, ASPSCR1, MKS1, PFKFB2, POLM, JCHAIN, SOD3, CEP89, TRMT2A, PHRF1, AKIRIN2, SMIM26, CSNK2A1, CIDEA, RHOT2, NTSR2, IDH3B,
GMEB1, SYVN1, NAA20, CRNKL1, ADARB1, POP4, FAM167A-AS1, COG1, H2AC4, H3C3, AP2A2, TRIM28, ULK3, PUDP, MAPK3, GRN, PHKG2, LOC284561, FARS2, KMT5C, TMEM160, COX6B1, R3HCC1, URM1, SLC66A1,
SYMPK, CARMN, TMEM151A, LYPLA2, SIRT2, ZNF408, CLK3, JARID2, AQP4-AS1, ZNF446, NCSTN, INPP5E, ATXN7L3, STX12, PITHD1, WRNIP1, TBCB, DVL2, GTPBP2, GTF2H5, UCKL1, TGFB3, RNF31, KDM6A, ZNF343,
MDGA2, OGFOD2, HAX1, TPRA1, AOC3, KLHL17, ACOXL, MIA3, ZBTB40, YIPF3, WDPCP, UBL7, CMKLR2, COPA, ZNF507, CRTC2, CAPNS2, NSFL1C, POLI, DHDDS, SLX4, RNF115, PNPLA2, BRF2, ASCC2,
NDST1, VRK3, CRYAB, KCTD13, HNRNPCL1, ZNF76, PABPC5, XRCC1, CLCA3P, YOD1, PRKCSH, OXA1L, ZNF793, SCN11A, RPRM, ARID1B, PSMC3, CSNK1D, SIX5, TRIM62, GPATCH3, EIF4A3, CYP11B2, C16orf86, U2AF1L4,
ZNF710, TMEM230, NPPC, RAB30, OTOR, FEM1B, SPINK13, TBC1D20, ZFPL1, GTF2F1, ARVCF, OGDH, TBC1D10A, MRPL38, PATL1, PRDX5, NAT9, RAD23A, ENTREP2, UPF1, CD1A, SLC9A1, FKRP, ABCA13, MOGS,
SYF2, GPRC6A, RXFP1, TMEM258, AP2M1, TAB1, ZNF75D, FAM182B, ANGEL1, WASF2, NUDC, MCOLN1, CELF3, TRPA1, SPINK1, TMPRSS2, DXO, PCDH8, SMAD4, EXOC2, MKRN2, BORCS6, IL13RA2, SPTSSB, HPCAL4,
CLEC16A, RASD1, SLC6A13, LOC100379224, RUSF1, CAPZB, LPIN3, L3MBTL2, TUBBP5, C1QTNF3, CXCL10, ZNF583, RGL4, ZC3H6, PRPF8, BRK1, TINF2, DDX49, EHMT2, PRPF31, TLR2, ETV7, DDO, FBXL12, DEXI,
LINC00458, RBM42, ALKBH7, GPN2, PACC1, SETDB1, POLR3F, TYK2, QTRT1, EDC3, SAP30BP, GRIN2A

Gene set: SUIT2
Human pancreatic cancer cell line. (BRENDA Tissue and Enzyme Source Ontology, BTO_0003493)
